# JAGN1

Organism: Homo sapiens
Source: miEAA, NPInter mature

microRNAs (17):
- hsa-miR-4296
- hsa-miR-876-5p
- hsa-miR-105-3p
- hsa-miR-596
- hsa-miR-30b-3p
- hsa-miR-1207-3p
- hsa-miR-4322
- hsa-miR-377-3p
- hsa-miR-22-3p
- hsa-miR-4323
- hsa-miR-1305
- hsa-miR-506-3p
- hsa-miR-4265
- hsa-miR-4327
- hsa-miR-124-3p
- hsa-miR-128-3p
- hsa-miR-4302
